Set: Addison'S Disease Due To Autoimmunity
Species: Homo sapiens
Database: Harmonizome dataset DisGeNET Gene-Disease Associations
Link: https://www.disgenet.org/browser/0/1/0/C0271737
Set type: disease
Association: gene-disease associations curated from genetic association studies
Measurement: genetic association by data aggregation from genome-wide association and other genetic association studies

Genes (43):
AIRE BACH2 CCR2 CCR5 CD226 CD274 CIITA CTLA4 CXCL10 CYP21A2 CYP27B1 CYP2B6 DIAPH2 FCRL3 FMR1 FOXP3 GATA3 GPR174 HLA-A HLA-B HLA-DQA1 HLA-DRB1 IFIH1 IL2 IL2RA
KLK3 MICA MICB MUC15 NFATC1 NLRP1 NUDT10 NUDT11 PDCD1 POF1B PTPN22 RBM45 REN SH2B2 SIAE STAT4 TGM2 VDR
